# Cycling cells, Brain

Organism: Homo sapiens
Source: singleCellBase
Tissue: Brain

Markers, PMID 31659342 (2):
TOP2A, MKI67

Papers: Stem-cell-derived human microglia transplanted in mouse brain to study human disease
